Organism: Homo sapiens
Source: Harmonizome dataset DisGeNET Gene-Disease Associations
Set type: disease
Association: gene-disease associations curated from genetic association studies
Measurement: genetic association by data aggregation from genome-wide association and other genetic association studies

Genes (14):
- SCN9A (sodium voltage-gated channel alpha subunit 9)
- IFNA13 (interferon alpha 13)
- MCF2L2 (MCF.2 cell line derived transforming sequence-like 2)
- PPBP (pro-platelet basic protein)
- TRPV3 (transient receptor potential cation channel subfamily V member 3)
- NMNAT2 (nicotinamide nucleotide adenylyltransferase 2)
- JAK2 (Janus kinase 2)
- PTGS1 (prostaglandin-endoperoxide synthase 1)
- IFNA1 (interferon alpha 1)
- PF4 (platelet factor 4)
- SCN10A (sodium voltage-gated channel alpha subunit 10)
- SERPINE1 (serpin family E member 1)
- MT-CO1 (mitochondrially encoded cytochrome c oxidase I)
- TFPI (tissue factor pathway inhibitor)

Set: Erythromelalgia
Link: https://www.disgenet.org/browser/0/1/0/C0014804
